Mesenteric vascular insufficiency
Homo sapiens, DisGeNET, all sources

UMLS: C1412000
Class: Disease or Syndrome

Score 0.3 or more (2):
- F2 (coagulation factor II, thrombin)
- F5 (coagulation factor V)

Score below 0.1, mostly text-mined (11):
- ACR (acrosin)
- ARSA (arylsulfatase A)
- CAT (catalase)
- CDC42 (cell division cycle 42)
- CR1 (complement C3b/C4b receptor 1 (Knops blood group))
- HPN (hepsin)
- PCYT1A (phosphate cytidylyltransferase 1A, choline)
- XDH (xanthine dehydrogenase)
- GPRC5A (G protein-coupled receptor class C group 5 member A)
- MIR146A (microRNA 146a)
- CERNA3 (competing endogenous lncRNA 3 for miR-645)
